# GO0008201 heparin binding

Organism: Rattus norvegicus
Source: miEAA, miRWalk GO mature

microRNAs (5):
- rno-miR-133a-3p
- rno-miR-133b-3p
- rno-miR-214-3p
- rno-miR-29b-3p
- rno-miR-30c-5p
